# KASUMI2

Organism: Homo sapiens
Source: Harmonizome dataset CCLE Cell Line Gene Mutation Profiles
Set type: cell line
Association: gene-cell line associations by mutation of gene in cell line
Measurement: gene mutation by hybrid capture sequencing

Genes (142):
PAX3, DKK1, EXT2, CREB3L2, PHF3, GRIA3, CDC42BPG, MAMDC4, MSH3, TCF12, CHIC2, PPARA, SGK3, SMAD3, MARK1, TBCK, ARHGEF7, CXCL12, RIOK1, NEK8, LATS2, EXT1, ROCK1, MAP2K6, ITGB1,
NEK3, STK31, RAD51B, NLRP1, IRAK2, KSR2, PTK2, DMPK, OBSCN, PLK2, CYLD, MAF, MAPKAPK3, NCOA1, FSCB, PRG4, NPM1, VAV1, MINK1, PMS2, BAX, DDR2, TIE1, TRIM33, RIOK2,
ALPK2, CAD, CACNB2, PLAT, SPEN, INSR, PRKDC, BIRC6, FLT4, ULK2, CARD11, ADGRG4, AKAP12, RASGRF1, CLTCL1, GRK7, HIF1A, HAPLN1, PIK3C2G, MCL1, NPR1, STRADA, WDHD1, SMAD7, FLI1,
TTN, NR1H2, ILK, DST, PTCH1, TP53, ITPR2, VEGFC, CSNK1A1, NCAM1, TEK, MAP3K5, PTPRU, PIK3R1, LAMA1, NPRL2, MLLT6, SSU72, PIK3C2A, EPHA6, SS18, PCM1, HSP90B1, AKAP9, ATRX,
TNFRSF10B, LIMK2, MAML3, FN1, VPS13B, TEC, SLC6A8, FNBP1, TAB2, TAOK3, DNAH8, EGF, IL17RD, CDK11B, NFIA, RGL1, RICTOR, FOXP1, EPS15, MYLK, PRKG1, PDE4DIP, ATP10A, TMEM123, ADAM28,
MAP3K1, MAP3K20, HGF, ZAP70, RECQL4, BCR, FMN2, KRAS, LMTK2, ATR, THRAP3, KLK7, MAST4, AURKC, F8, GUCY2C, AAK1
